Organism: Sus scrofa
Source: Gene Ontology annotations
Aspect: biological process
Evidence codes: IBA biological aspect of ancestor; IEA electronic annotation

Genes annotated directly (2):
- FUCA2 (alpha-L-fucosidase 2): involved in, IEA; IBA
- FUCA1 (alpha-L-fucosidase 1): involved in, IEA; IBA

Further genes annotated to more specific terms (1):
- FPGT (fucose-1-phosphate guanylyltransferase)

GO term: fucose metabolic process
The chemical reactions and pathways involving fucose, or 6-deoxygalactose, which has two enantiomers, D-fucose and L-fucose.
Identifier: GO:0006004
Synonyms: fucose metabolism
Parent terms: is a hexose metabolic process
Child terms with annotated genes: L-fucose metabolic process (1)
